hereditary spastic paraplegia 72B
Caenorhabditis elegans, Alliance of Genome Resources disease annotations

A hereditary spastic paraplegia that has material basis in compound heterozygous mutation in the REEP2 gene on chromosome 5q31.

Identifier: DOID:0070642
Synonyms: autosomal recessive spastic paraplegia type 72; spastic paraplegia 72, autosomal recessive; spastic paraplegia 72B; spastic paraplegia 72B, autosomal recessive; SPG72B
Parent terms: is a autosomal recessive disease; is a hereditary spastic paraplegia
Evidence codes: IEA electronic annotation

Associated genes (1):
- T19C3.4 (HVA22/TB2/DP1 family protein): implicated via orthology, IEA based on REEP2 (Hsa)
